# Cytoskeleton: motor protein: kinesin

Organism: Caenorhabditis elegans
Source: WormCat

Genes (16):
- klp-16 (Kinesin motor domain-containing protein)
- klp-18 (Kinesin motor domain-containing protein)
- klp-19 (Kinesin-like protein klp-19)
- klp-7 (Kinesin-like protein)
- klp-3 (Kinesin-like protein;Kinesin-like protein klp-3)
- klp-13 (Kinesin-like protein)
- klp-4 (Kinesin motor domain-containing protein)
- klp-6 (Kinesin-like protein)
- klc-1 (Kinesin light chain)
- unc-104 (Kinesin-like protein unc-104)
- zen-4 (Kinesin-like protein)
- klp-15 (Kinesin motor domain-containing protein)
- klp-12 (Kinesin-like protein klp-12)
- klc-2 (Kinesin light chain)
- kca-1 (Kinesin Cargo Adaptor)
- klp-17 (Kinesin motor domain-containing protein)
